Organism: Gallus gallus
Source: Gene Ontology annotations
Aspect: biological process
Evidence codes: IEA electronic annotation

Genes annotated directly (1):
- CAV3 (caveolin 3): involved in, IEA

GO term: negative regulation of membrane depolarization during cardiac muscle cell action potential
Any process that stops, prevents or reduces the frequency, rate or extent of membrane depolarization during a cardiac muscle cell action potential.
Identifier: GO:1900826
Synonyms: down regulation of membrane depolarization during cardiac muscle cell action potential; down-regulation of membrane depolarization during of cardiac muscle cell action potential; downregulation of membrane depolarization during cardiac muscle cell action potential
Parent terms: is a regulation of membrane depolarization during cardiac muscle cell action potential; is a negative regulation of membrane depolarization
Regulates: negatively regulates membrane depolarization during cardiac muscle cell action potential
